Organism: Homo sapiens
Source: miEAA, GO Annotations mature

microRNAs (2):
hsa-miR-708-5p, hsa-miR-24-3p

microRNA set: negative regulation of type II interferon production (GO:0032689)
